Organism: Homo sapiens
Source: Harmonizome dataset Roadmap Epigenomics Cell and Tissue DNA Methylation Profiles
Set type: cell type or tissue
Association: gene-cell type or tissue associations by differential methylation of gene across cell types and tissues
Measurement: DNA methylation by bisulfite sequencing, MeDIP-seq, or MRE-seq

High dna methylation (946):
PLD6, SPR, ACBD5, SUSD1, KLHL32, PPP1R35, ZBTB47, TPST2, GRAMD1B, MAL, CRCT1, ABCG5, RTL1, CHERP, BCL2L14, CLPTM1, IKBKB, PPP1R2B, MAEA, STRA8, UIMC1, CCND1, TEPSIN, SASH1, FAM193B,
LINC00028, SLC7A11-AS1, TAOK3, LOC100287834, MYOM1, STK33, ZDHHC19, PAPOLB, TM4SF4, CABP2, NUP62, ZXDA, GUSBP2, SNAI3-AS1, RASL10A, RGR, B3GALT6, MTDH, LIN28B, GRK5, SLITRK3, UCN3, REM1, SALL3, CDC37,
MIR548AN, RNASEH2B-AS1, RNASEH2B, FPGT-TNNI3K, ANKRD20A8P, FGF23, ADRA2B, LAMA1, FAM153B, XRCC1, SPRNP1, TNNI3K, TXNDC5, LINC00620, TMEM132A, COQ7, LOC400794, CDC34, MIF4GD, YY2, WAC, H1-7, KCNH1, CREB3L2, FGFR4,
BAK1, TOP6BL, DYRK1B, ATCAY, CHST3, NUDT3, H19, IQCN, SPACA1, TBCA, COLEC11, MAN1C1, NSD1, FLCN, FHOD3, DEF8, SETD1A, LOC400548, PTPN23, CBLN2, UBOX5, PARK7, MIR941-1, JAKMIP3, ECH1,
CYP2E1, UGGT2, TMEM116, UBOX5-AS1, MIR1-1HG, H2BW2, GPR31, PEG3, DTD2, UCP2, LOC650226, C5orf34, TIE1, TLCD2, EPS15L1, TPTE, KRT84, PCSK4, ACTR1B, AMDHD2, PLPP7, MICALL1, ZNF672, AHCTF1P1, TAF13,
TMEM192, RNU6-66P, PCNX3, GTF2A1L, S100P, GASK1A, RPL26, CLIC3, CLTCL1, ADAT3, SNAI3, COL18A1, STK11, MIR3147, PMP22, FANK1, STX11, NR2E3, URB1-DT, MBD2, MIER2, DKFZP434J0226, TMEM175, LINC00839, MAP4K3,
PM20D1, CYP1A2, H3C3, CELF5, DMWD, ZNF395, FGD5P1, IFFO1, CDIPT, CCDC9, CHST12, SOHLH1, SAMD4B, SEH1L, MBTPS2, CDC42EP2, RECQL5, SLC26A9, RFX5, LHFPL5, MPEG1, IL21R, DNAJA2, MIR940, PRKAR2A,
ADARB2-AS1, LINC00607, MIR4508, BCKDHA, MPPED1, FGFR3, OXLD1, UBR3, ZNF341, TMEM248, PPM1H, ANKFY1, HIBADH, CRTC1, SPTLC1, SDHAP1, LOC407835, DYNLT4, ORAI2, CACNA1H, RMDN2-AS1, LOC441666, EXOC6, RBM28, DCAF4,
EXOSC5, ACSL5, TTC7A, OR8U8, EP400, PDCD2L, MYOZ2, LZTS2, EVPLL, DNTTIP1, PSPN, ASPG, ATAD3A, SENP7, TBC1D7, F9, SPN, FBXL13, RPS10-NUDT3, ZFP92, GCSAML, OGFOD2, ZNF563, NBEAL1, SPRED3,
H1-0, ADSL, THAP7, EPHA1-AS1, ZNF44, DDX11-AS1, LRRC8E, VTCN1, DENND5A, PDE6B, MCRIP2, WDR73, ANKRD55, KIF17, ARNT, GTF2H4, PLCG1, IRS1, MXD4, SRSF11, ILDR1, NLRP6, FUT6, TMEM143, BAIAP2-DT,
ZNF839, PRMT1, GFUS, TTC17, FLJ21408, IRF2BP1, LRIF1, ZNF37A, RGL1, NDRG1, ANKRD30BP2, ARNT2, ASB6, SCD5, MED26, TNNT2, CERS4, ABCD2, LAT, QTMAN, PLXNB3, TNNT3, PANK2, FAM182B, TGOLN2,
TBC1D3P5, EIF4H, WNK4, PDGFRL, ACTL7A, PCDHB8, JAG2, GPR78, ZIM2, ELF2, MOG, ILF3, SNX32, MEGF8, DGKZ, KMT2B, IPO9, CFAP74, ARHGAP15, SYT3, TMED4, CLSTN2, B3GAT1-DT, PI16, PTPN5,
A1BG-AS1, IRF1, CARINH, PKIB, PRXL2B, IRGC, MAPK8IP3, CCDC86, KLF11, ARL4D, ELF5, AZU1, SLC15A2, ADAR, GDF2, CFAP65, PLCH2, HCN1, NCAPH2, SIT1, GREP1, TFCP2, KLHDC4, LRRC10, RAB25,
TEKT4, ULK1, TJP2, RPS6KC1, RNF121, PGAM4, ERCC3, CCDC148, RPS6KB2, HPS3, MOK, MRPS7, PPL, SLC34A2, TSPYL1, KCNB2, FREY1, EFCC1, PCDHB15, CD52, EPHX2, NAALADL2, ADCY8, UTY, LOC100996325,
WDR38, SAMM50, CFDP1, MAPRE1, OSBPL8, RAB3B, RPLP2, MAP1S, DNAH5, DOCK6, CERS3, GPATCH1, MSH2, IFT140, MPC1L, BTBD17, CPNE6, CCDC166, SLC1A7, POFUT2, COL25A1, RSBN1L, SLC17A9, PODXL, FAM182A,
FUT5, CEP170B, BNIP3, ZNF629, TMEM151B, TRGC2, TARP, PCDHB13, RIOX2, LYRM4, SHCBP1L, JAKMIP1, CXorf49B, TELO2, TRAPPC8, LINC02693, RFX7, SIGLEC16, MIDN, PRR23C, ADAM11, BCL2L15, AP4B1-AS1, PLAAT5, BRSK2,
LINC00200, PRELID3B, CWF19L1, EIF1B-AS1, CRMA, CELF1, MTCL3, ATP8B3, MIIP, SPNS3, SMIM5, TMEM151A, ODAD3, LBP, PTPRH, PRPF38A, MIR4500HG, RNF10, ANKRD30B, RETSAT, XYLT2, RPN1, PIK3R2, LINC00485, ZNF579,
SIGIRR, LINC00921, PRSS30P, DMBX1, THAP3, TMEM204, DNAAF9, CPNE7, RWDD2B, ZNF571-AS1, AFAP1-AS1, ZNF592, RASGRF2, AMH, TCP11L1, CASKIN1, ITGAL, NIPA1, CDH11, SHMT1, WNK2, GTF2IRD1, TGFBRAP1, CNKSR1, DOCK4,
NFKBIL1, CACNG6, RHOT2, TPO, GLYATL3, SLC4A3, CDK3, SPANXC, ADIPOR2, CTSZ, FBXW9, FAM153CP, TSLIG1, ZNF596, CYP51A1, BAHD1, PPARGC1B, LATS2, TCEANC2, OR2C3, ZNF812P, PTCHD3, FFAR3, LILRB2, CALHM2,
TSC2, COMMD1, YJU2, CCDC88C, EXOC4, ZSCAN30, SLCO1A2, KIF1A, TMEM121, USP41P, CD5, SLC6A5, BLOC1S5-TXNDC5, CTU2, SLC35C1, CYP4F24P, S1PR4, GPR68, TSPAN8, SMIM17, GRIN2D, HGC6.3, UBL7-DT, RHEX, MFNG,
NUP98, ZNF540, KCNK15, PRR23B, ALKBH7, ACSL4, RFESD, MCRIP1, THBS2, ANGPTL8, SCAF1, FAM153A, ZC3H12A, DUX4L3, GPR25, SUB1, GFRA1, SLC24A4, DFFB, LDB2, BACE2, LINC00221, PRSS33, COL17A1, GPR146,
DDO, POLR3G, LAMA2, EOLA1-DT, ELANE, GP1BA, SUGT1P1, ATG4B, ZNF534, RASGRF1, ZNF729, DNAJB8, ZNF213, DUS1L, C1QTNF12, JRK, GAA, TNFRSF25, ZFAND2B, TNIP2, NAPSA, POTEF, SBF1P1, LINC00662, APOE,
LMF2, GLI4, LOC440910, CACNA2D4, SH3GL1, IL2RB, PDE6C, ZDHHC14, CD14, GAK, ACAN, FAM228A, KCNK12, KCNC1, ZNF787, ARID3A, USP4, PCDHB4, TMEM120B, IQSEC2, LINC00654, KATNB1, PARP11, CHRNB2, LINC00273,
THOC7, LOC494141, LRRD1, GLB1L, ADORA2A, PTPRS, PHPT1, KAAG1, DCDC2, ADGRB2, MIR572, NDUFA2, SHISA7, GOLGA6C, ATXN2L, MSLN, PABPC1P2, CALR3, ZNF512, GYG2P1, SCRN1, SLC35E4, CYTH2, OXNAD1, ARIH2OS,
CDR2L, ZNF638, STPG3, PLA2G15, DDI2, PRR22, MIR4533, B3GNT3, SEC63, ITFG2, SBK2, EFHD2, DLGAP1-AS3, LRRC20, ZNF252P-AS1, ZDHHC5, PRSS3, DNAJB13, ADCY1, CENPF, NT5C1B, ZMYND19, FAM120A2P, IL12RB1, NDUFB6,
TZMP1, PDIA2, PGLYRP1, LINC00304, SDF4, LOC285819, PTPN6, ADIRF, CCT6A2P, TBL2, AURKB, FGD4, C5orf52, ATP13A3-DT, ZG16B, LRFN3, MVD, ADAM9, PRMT5, SNAPC2, SCNN1D, GNPTAB, IFIH1, SRCAP, TNFRSF4,
ZNF74, ZNF562, LSMEM2, IFRD2, PARG, NUP50, DBP, C8G, ST3GAL4, ZNF28, LIMD1, ZZEF1, POLR2L, MIR4321, MIR7-3HG, MIR7-3, TIMM17A, BRSK1, FMNL3, MVP, NUP210L, HS3ST6, SEC16B, CBR1, DMAP1,
MARK1, HSPB2, EPS8L2, CSDC2, GABRD, KLHL7, UBXN7, CLDN18, SYT16, TAPBP, TTLL5, SNRNP27, NPPA-AS1, MEAK7, RNF144A, KCNIP4, ZBTB20, MGRN1, TPTEP1, AK9, SUPT5H, HSPB2-C11orf52, PNPLA5, LOC100128885, SNX5,
PIWIL2, MIR200B, TEKT5, PPP1R12B, SCAMP5, CCSER2, SOD1, PEX6, RCAN1, PKD2L2, MAN2A2, ZNF662, ASPHD1, IGFBP4, MRPL40, SMAD5, ALOX5AP, CCT7, HSPA4, HIRA, PNPO, KIF13B, NPHP1, ROBO2, HABP4,
DCPS, SLF1, PLPPR3, ICAM5, NLRP7, QTGAL, ZFR2, KCNS3, LOC101448202, TIMM23B, TPRKB, SFSWAP, TIMM23, NOTCH1, CCDC12, PPP1R2C, NEU4, PRICKLE3, CCDC30, KLHDC7A, NUDCD3, NDUFV1, CEACAM21, PTDSS2, GJB3,
ALDH1L2, WFS1, UBAC2, CFP, XRCC3, KIF5A, ARRDC4, ANKRD20A3P, RELT, PPP2R5E, ATAD3C, ACBD7, FXYD6, NFRKB, CBL, WDR62, ASPNAT, MYOG, VSIG10, CNTNAP5, ZNF670-ZNF695, TMEM71, MLLT10, ICOSLG, ADCY3,
GMPR2, CCDC197, NALCN, CDK11A, FAM20B, UMODL1, NDUFB7, EPHA8, ZNRF1, PLEKHA7, LTB4R2, MYO7B, LOC100132167, SCAF11, ETF1, TMEM147, MYH10, DPF3, TBXA2R, HPCAL1, LRRIQ3, SLC14A2, TMA7, MARS2, SLC6A9,
LDLR, ABHD17C, LGI3, SLC7A9, ANKLE1, NTN5, LENG8, B3GLCT, KATNA1, ZNF441, CMTM2, LOC100288181, GRAMD1A, LSAMP, SORCS2, ZSCAN22, SLC19A1, ZNF544, ZNF865, CEP112, EPHX1, TALDO1, PPEF2, ITPKC, NT5C1B-RDH14,
GALK2, MYO15A, FOXRED1, ARHGAP20, TBC1D16, NPM1, RAB1B, LOC100128531, MUC4, TACSTD2, NDUFS6, SLC16A7, AEBP1, ZNF576, CLCN7, NOD1, ANKRD20A5P, GALNT10, SAP30L-AS1, LINC00898, TAOK2, KRABD3, IST1, KNDC1, NAT14,
PSMB1, PLEKHA1, LORICRIN, RANBP3, SETD4, ACTG2, DNAH17-AS1, SLC35E2B, FOXK2, LINC00479, ATG4D, EZR, AGK, CIRBP-AS1, OCSTAMP, RHOXF1, LAMA5, MARCHF6, POR, RNF208, SNRK-AS1, SBNO2, AKT2, FER1L5, WDR97,
IL20RB, MSH4, SUN2, CNEP1R1, CDCA4, ITIH1, C2CD4C, UPK3B, ZNF3, GRM1, AS3MT, TNNI2, LOC643406, B4GALT7, TINCR, C2orf42, MOSPD3, PSPC1, TAF1, PPP1R7, RASGEF1C, ARL6IP4, HAO2, GPSM1, TPRX1,
SYCE1, SPTBN2, PPCDC, AMPD2, KCNJ6, CPLX1, TAFA5, DPY19L4, BCL2L2, GSTT2, KCTD13, AXIN1, FLOT2, MZT1, EGFR-AS1, LINC00955, FRMD4B, ZNF726, DGAT1, PPP1R13B, ACBD6, ACER1, USP3-AS1, MIR548A2, SGCD,
TMOD1, BRICD5, MUM1, WDR46, PXMP4, GIPC3, AXL, WBP2, KCNE2, DGLUCY, APOA5, SMARCD2, ACAD9, TBC1D20, RNF44, PSD3, LOC100129534, RORC, GUSBP4, GSTK1, MELTF

Low dna methylation (846):
HBP1, CCN5, ELOA3P, ANXA2, AGBL1, PAK5, LINC02716, LINC03040, RPL27, PCDHB14, SEC11C, A2M-AS1, CLU, SIGMAR1, SCAF4, ZNF185, LRRC37A11P, CPLANE2, BNIP1, RPS28, C2orf76, DBI, IL36B, CCDC178, CEP164,
GAL3ST4, THPO, SSTR2, GMFB, DRGX, SYAP1, SMIM43, CYB5R2, SINHCAF, TBP, DDX27, FLJ33534, SLC35F1, ITGB1, NLE1, FOS, CROCC, FAM91A1, VPS36, FUNDC1, CNN3, RAB2B, MCCC2, GCSH, ZNF639,
ZNF195, CMC4, MTCP1, ZCCHC3, YIPF6, PGK1, SRM, CREBZF, FBLIM1, FAM241B, NUDT16, DYRK2, JUND, SLC25A5, FSTL4, MOGAT1, WDR33, SMIM13, MAN2B1, PIK3R1, PTCHD1, STAT1, ERCC6L, ZNF407-AS1, ZNF706,
CYP27A1, ITM2A, SPDYE3, NEBL, TMEM38B, DMGDH, MOB1B, LIN28A, RNASEH1, LDLRAD3, HKDC1, FAM241A, UAP1L1, WDR6, LYSMD3, ZXDC, ABCA3, DYRK1A, PMM1, DMRTA1, RRAGB, QSER1, SOAT2, PPA1, FRMD8,
CHRAC1, DDX20, CES2, SRSF12, GLRX3, B3GNT2, ZBED8L, ZNF655, TNRC18, ENPP7, TPMT, NOC2L, PGRMC1, TOR1B, PROC, STMN4, POLR2J, ZFAS1, ZNFX1, DENND2B, CEP68, SCAMP1, ESX1, SH3BGR, LCA5L,
PSIP1, LTK, IKBIP, RELA, MMGT1, LIM2, FAM76B, WNT5B, C2CD4D, LINC00612, DUSP7, MICU2, PTBP3, CREB1, OR9Q1, VANGL2, OPCML, RTRAF, SEMA6C, IGBP1, CD207, SIRT2, CHCHD4, ROGDI, ORC2,
DCUN1D4, RAMP3, HFM1, RSU1, ZNF575, NFE2L2, MAPKBP1, SNHG5, C21orf91, MAGEE1, SAXO6, MAP3K9, OTUD7A, PRKAG2-AS1, ULBP2, CTSW, VDAC1, RGMB, SPRED1, LNX1, MYC, LOC283194, PTHLH, MINDY2, REX1BD,
CACTIN-AS1, PRRG3, RPL21, BTBD3, SPIRE2, RPL10, FAM43A, MAPKAP1, GALNT12, ARMCX4, PRDM13, ARAP1, TIMM8A, MIR503HG, PTGES2, TRAF4, LINC00674, SEMA4F, KALRN, RNF128, CTAGE10P, RPAP1, IRAK1, UBQLN3, HS6ST2,
LOC100506274, NOTUM, LRP4, CAST, TBC1D30, PIK3C2B, SHROOM3, SOX5, MIR718, RNF113A, MIR320A, ZNF615, MTMR8, LINC00661, ZSCAN20, ARRDC3, SDCBP, PRR19, ACVR2B-AS1, CD2AP, OLA1, MYLK4, MUC22, POLR3C, HMGB3,
LIFR, ZNF876P, PRRG1, BEX3, TAF9, COL1A2, FBXO45, MAGED1, RNF34, COL4A5, OGFRL1, SLC22A8, MAP4K5, LOC100128568, MEX3C, KMT5C, SEMA7A, SSR4P1, COLGALT1, MIR3714, SPMIP4, ATP6V0E2-AS1, RTL8B, ASCL1, SPCS1,
FHAD1, PDZD4, RBM27, PAXIP1, HDLBP, DEFA10P, CHRM1, GJD3, P3H4, MACROH2A2, ATP1A3, ZSCAN16, MSRB3, WNT5A, ZNF69, ARHGAP6, DLG4, RPN2, SRCIN1, SEMA6D, MTMR10, FBXL17, ZNF513, ZFYVE16, TAPT1,
PRPS2, ABHD15, SLC31A2, CDCA7, XG, HMX3, LDOC1, PDE4DIP, HMGN1, HEATR6, NR3C2, RORB, INO80, ZNF653, PCID2, QRICH1, RTL8A, PCOLCE2, PIM2, TNFRSF19, FMN1, ZNF250, CTTNBP2, HPGD, GAS1,
SMIM10L2B, ZNF821, VSIG2, KATNAL2, CAMSAP1, CASD1, FLVCR2, ZNF829, ZBTB8A, CEMP1, FSIP1, TWSG1, SMIM10, TRIM26, AGPAT5, CDYL, H2BW1, AFG2B, RRM2, SLC9A5, SNX13, CCBE1, VCF2, LINC00467, POU3F4,
GPR50, TSPAN17, PCSK1N, GPR135, UBE2A, PITX1, ADGRD1, LOC100507634, ANKRD17, CAMK2N2, SLBP, PABPC5, GFPT1, TMEM129, FICD, BUD23, SCIN, TBC1D5, ZNF875, MDS2, NAGK, UTP3, PNMA2, FOLH1, UTP4,
SUSD4, SFRP1, ME3, CNGB1, LOC100294362, SPOCK1, UQCC4, NAA50, GPR55, LINC00698, TNIK, MEF2D, M1AP, WWP1, ZNF510, KIF18B, SLC18A2, PDPN, MC1R, FAM156B, BAALC, NXPE3, COL1A1, WFDC2, RLN3,
PARP14, ZNF23, DGCR8, DLK2, INPP5J, PCYOX1L, PNCK, SGMS2, OGFOD1, SLC25A14, CFB, INPP4A, LONRF1, FAM3A, PBX3, SPRY1, PANX1, RPL36A-HNRNPH2, CLDN6, MAGT1, PEPD, IGSF11, PEX2, MIR3618, MIR1909,
LATS1, LOC100132111, DLG1, ISCA1, HCCS, CA5BP1, PGGHG, CACNA1G, LOC646762, MPP1, POM121L1P, SLC37A4, ST3GAL2, PBXIP1, MAPK4, SIDT2, MRPL38, RGS16, SEC23A, DAB2IP, HNRNPH2, RNF39, UXT, GPR142, SLC39A1,
CARS1, MCF2, RPS6KA6, SH3YL1, NKAPP1, IGFBP3, NLRX1, LCLAT1, CD22, MBNL1, MBNL1-AS1, SLC29A2, ATP5F1E, CAPN13, COX19, GABRQ, PROKR2, ADM5, FN1, PXDC1, USP51, LPAR5, CASC3, CAPN8, DNAH3,
OPHN1, RAB40B, KIAA1549L, DUSP3, LINC02875, MLXIPL, P4HTM, PRDX4, CUX1, PIM1, RPL18, PIWIL4, OTOF, CTDSPL2, MYADML, DLL4, LOC646719, LCORL, LRRC45, HMGCLL1, OPRD1, AKAP11, IPO11, SEMA5B, GDNF-AS1,
GNPNAT1, NFKBIE, TMEM229A, STEEP1, AOX1, LOC100288069, PACRG-AS1, ZNF48, GRM2, SLC30A5, DACH2, MIR1281, MAFG-AS1, EPB41, HAPLN4, LRRC4C, SRSF3, CARMIL1, MIRLET7I, BPNT2, FAM162B, TSPAN6, ANGPTL2, FLG, DRG1,
ZNF532, DKC1, NDUFAF2, FEZ1, SFT2D3, ZBED3, DDX1, PHF6, NR4A1, BAG1, DNAJB14, PPP1R13L, STK11IP, POU6F1, ZNF211, MIR589, TTC27, NFYA, TCP10L, LINC00470, SCARA5, GLDC, ELK3, ZBTB26, LAS1L,
PSMB2, CCNK, DUSP5P1, BMP6, EPC2, MRPS18A, TPSG1, LPAR1, TASOR, SOWAHD, PLCL2, TRAPPC2, GRHL2, DGKB, SOX2, SMARCE1, AFMID, DENND2A, VAT1L, TMEM178B, BCOR, LCAT, MYO3A, PNPLA6, RCCD1,
EVI5L, CCN6, ZNF407, ZMAT1, GHRL, ST8SIA3, FN3KRP, AP1G1, HBG2, PP12613, ZNF219, SLC29A4, SLCO2B1, SLC44A2, CHST7, DDX42, HVCN1, LRRC3, BBC3, MMP14, BLVRA, RAD54L2, HAGH, ACHE, SNX11,
CHCHD6, PLPP3, ALDH2, TUBA3D, TEAD3, HSFX2, TMEM165, KDM6B, C4orf36, MYEF2, GAL, COX4I1, TBC1D29P, ZNF57, RGN, RILP, TIMM17B, GNAI3, UNCX, KIF12, MIPEPP3, NFASC, SKOR2, INTS12, ARHGAP19-SLIT1,
MIER3, ZNF674, TAF8, ZNF674-AS1, SPDEF, LILRA1, LILRA2, SH3TC1, EPB41L5, BIRC7, ERRFI1, TBKBP1, TFAP2E, ZFAT, TNFRSF21, SYNJ2, MIR4492, MIR200A, DPP6, LOC441204, SNHG1, ACTL6A, CHD8, ZNF703, PRC1,
LAD1, EIF1AX, MIR4304, DGKQ, MYOM2, KLHL13, ZBTB45, FLJ16124, SLX4, VRK1, CTNNBIP1, SIRAL1, LTO1, SLC32A1, DUSP23, NCKAP5, NTM, DIS3L2, CBX7, RPUSD4, CASP6, PLSCR4, CXCR2, DEGS1, HLA-DPB1,
MAP7D3, LEF1-AS1, NFKBIZ, F8, FUNDC2, TMEM245, ITPRIPL1, PRC1-AS1, ALKBH4, TPT1, SLC26A11, ALPK3, TGIF2, ERO1B, ZNF827, CLCN5, LHX6, TBX15, TRIM50, RPS27A, HMBOX1, PLA2G4A, ZNF496, DCLRE1C, PDLIM7,
PRODH, ENAH, ZNF737, ATG14, GOLGA4, ROBO1, USP11, INSM1, ATP7B, MTRES1, STK31, DUSP1, ATG3, DDAH1, ZNF800, UBAP2L, ZFHX4-AS1, NAXD, TMEM161B, PLEKHM2, CPE, ZNF397, RTL8C, FAM171A2, PHIP,
RPL36A, TMEM11, VPS39, BCAR3, MBNL3, BABAM2, LOC100132891, ANO10, WSCD2, MAP6, ZNF408, TSPAN7, MEG9, LOC401242, SKAP2, CETN2, UBQLN1, GALNT6, ACR, FAM217A, MIR4530, ZNF138, ZDHHC7, RRN3P2, ZDHHC15,
PRRT1, FAM222A-AS1, LY6D, TSGA10IP, TYW3, LINC00051, GPR137B, TSKS, PCCA, KCNC3, NMB, MCOLN2, KDM4C, NSUN5P2, CS, C20orf96, SSR1, ETV7, ZSCAN25, SGCZ, RALYL, CCNQ, ZDHHC2, PIGH, NANOS1,
LYPLA2, TOR4A, PSD, SMC1A, PTAFR, SPEG, CENPVL1, QPCTL, CDRT15P3, CBFA2T2, FGF18, SCTR, RFWD3, SNX12, PLIN2, ZNF449, CIB2, TBL3, CXorf58, LRRC27, ARMCX5, DBX2, PLD5, SATB2, GSK3A,
SNRNP48, HSPA1A, TEX14, LYPD6B, KCNG2, PRKD1, RGS20, HERC5, HSPA1B, KRT15, MID1, MSMO1, SPMIP2, INO80B-WBP1, BCL11A, WBP1, HSPA1L, TEX41, ARMCX5-GPRASP2, CAPN1, PELI1, THAP4, RERE, STMN3, MEOX1,
RABL6, LPCAT4, USP31, FRZB, CLDND1, BEST1, PPP4R3A, CCN1, PLAU, C10orf55, REC8, PTK2, DEDD2, KCTD12, MYO1D, BPTF, RMP64, LOC100288778, SLITRK4, LOC100130691, WFIKKN2, CD79A, CCDC112, CCDC136, MYH6,
ZIC3, FZD2, ARX, TPM4, ERN2, LMAN1, SEMA3C, PRPF8, IRX2-DT, LMBR1L, PDCD11, STK26, ARMC8, PKD2, DOC2A, CPED1, SYT11, RASAL2, TULP3, SLC51B, DHRS2

Set: H1 Cells
